Organism: Mus musculus
Source: miEAA, miRWalk GO mature

microRNAs (8):
mmu-miR-149-5p, mmu-miR-221-3p, mmu-miR-222-3p, mmu-miR-24-3p, mmu-miR-26a-5p, mmu-miR-324-3p, mmu-miR-34b-5p, mmu-miR-494-3p

microRNA set: GO0035234 germ cell programmed cell death
